# response to leptin

Organism: Homo sapiens
Source: Harmonizome dataset GO Biological Process Annotations 2025
Set type: biological process
Association: gene-biological process associations from curated gene annotations
Measurement: association by literature curation

Any process that results in a change in state or activity of a cell or an organism (in terms of movement, secretion, enzyme production, gene expression, etc.) as a result of a leptin stimulus. Leptin is a hormone manufactured primarily in the adipocytes of white adipose tissue, and the level of circulating leptin is directly proportional to the total amount of fat in the body. It plays a key role in regulating energy intake and energy expenditure, including appetite and metabolism]. (Gene Ontology, GO_0044321)

Genes (9):
LEP, NR1D1, LRP2, CCND1, LEPROT, STAT3, SIRT1, MAP4K2, NR4A3

Link: http://amigo.geneontology.org/amigo/term/GO:0044321
